Organism: Homo sapiens
Source: Harmonizome dataset PFOCR Pathway Figure Associations 2024
Set type: pathway
Association: protein-pathway associations extracted from figures in published literature
Measurement: association by literature curation

Genes (8):
APC, CDC42, CTNNB1, DAAM1, FZD3, RHO, VANGL2, WNT1

Gene set: PMC2796982__F3
Regulation of convergence and extension movements during vertebrate gastrulation by the Wnt/PCP pathway (Pathway Figure Optical Character Recognition, )
Study: PMC2796982
Link: https://pfocr.wikipathways.org/figures/PMC2796982__F3.html
